Organism: Homo sapiens
Source: Enrichr library Reactome 2022
Set type: genes taking part in a curated pathway
Resource: https://reactome.org/download-data

Genes (29):
ABCD1, ACAA1, ACBD4, ACBD5, ACOT4, ACOT6, ACOT8, ACOX1, ACOX2, ACOX3, ACOXL, ALDH3A2, AMACR, CRAT, CROT, DECR2, ECI2, EHHADH, HAO2, HSD17B4, KRTAP11-1, MLYCD, NUDT19, NUDT7, PECR,
PHYH, SLC25A17, SLC27A2, SYCP2

Gene set: Peroxisomal Lipid Metabolism R-HSA-390918
